# germ layer

Organism: Homo sapiens
Source: Harmonizome dataset TISSUES Text-mining Tissue Protein Expression Evidence Scores
Set type: tissue
Association: protein-tissue associations from automated text-mining of biomedical literature
Measurement: association by text-mining

A layer of cells produced during the process of gastrulation during the early development of the animal embryo, which is distinct from other such layers of cells, as an early step of cell differentiation. The three types of germ layers are the endoderm, ectoderm, and mesoderm. (BRENDA Tissue and Enzyme Source Ontology, BTO_0000556)

Genes (1655):
SHH, BMP4, CDH1, MNX1, CDH2, FGF8, TGFB1, FN1, NOG, FGF1, AMELX, BMP2, NANOG, FGF10, AMELY, NOTCH1, CD34, MSX1, CHRD, SOX2, PAX3, MYOD1, NES, SOX17, FGF4,
SOX9, RUNX2, ZEB1, OTX2, MSX2, PDGFRA, MYF5, WNT3A, CD44, PITX2, GATA4, AMBN, PAX2, ALPP, ALPL, ALPG, FGFR2, BMP7, TNC, TWIST1, FGF2, FOXA2, SMAD2, LFNG, MESP2,
ZEB2, TBX6, KLF4, PAX6, KIT, GLI1, PAX9, HES7, FGFR1, BGLAP, MMP20, ENAM, IHH, THY1, FGF7, GLI3, WNT11, ISL1, MYOG, MET, WNT1, PTCH1, GATA6, GFAP, SNAI1,
FGF3, DLX5, PAX1, TGFB3, ACAN, SIX1, SOX3, MESP1, DKK1, EYA1, TGFB2, SP7, HNF4A, PROM1, SIX2, HMGA2, TP53, ENO2, AFP, ZP2, WNT5A, LEF1, FST, FUT4, CDH11,
WNT6, TBX5, DSPP, FOXD3, DES, WT1, FGF9, FOXH1, SOX1, LEFTY2, SIX3, TBX18, HOXD13, DLL1, FOXF1, SNAI2, B3GAT1, HOXB1, SMAD3, GBX2, PAX7, SMAD4, S100A4, EN1, PCNA,
TBX1, KLF10, VEGFA, MECOM, BMPR1A, WNT7A, GLI2, MCAM, AKT1, MMP2, HBA1, IGF1, COL2A1, TWIST2, UNCX, PDGFB, SOX10, HBA2, MYF6, OTX1, GLB1, SMO, NCAM1, HOXD11, FGFR3,
CDX4, FOXC1, FRZB, HGF, EPHB3, TBX2, CDX2, SPARC, WNT7B, GATA2, GDNF, INS, EWSR1, SPP1, SPRY1, ZIC3, ZIC1, BARX1, KLK4, JAG1, LEFTY1, HOXB4, SMAD5, POU5F1, EOMES,
FOXC2, TJP1, TBX4, VCAN, EGFR, EN2, EMX2, IBSP, NID1, SFTPC, NKX2-2, ALX1, SALL1, KRT8, DLL3, GATA5, PTHLH, NEUROD1, HOXA2, TUFT1, FGFR4, TCF21, AMTN, MMP9, ALDH1A2,
CXCL12, NKX2-1, TGFBR2, CCN2, CTNNB1, HOXA3, DLX3, FZD1, SYP, IGF2, RUNX1, ATOH1, WNT8B, HOXB7, LMX1A, HAND2, MEOX1, WNT2B, CDX1, FOXG1, EPHA4, ANO1, FOXM1, CDH5, NKX2-5,
HES6, LHX1, WNT10B, FOXP2, SOX6, HOXB5, OSR2, ALX4, CD24, LAMB2, PINX1, KRT18, HOXA13, CD68, KIAA0586, PPARG, PTF1A, WNT9B, NEUROG1, SRY, NOTCH2, FZD7, F8, WNT3, FOXI1,
HES5, SFRP2, AXIN2, PDGFRB, GJA1, NEUROG3, NOTCH2NLA, NGFR, FOXL1, OLIG2, CYP26A1, CALD1, HRAS, HNF1B, ACVR1B, HEY1, KRT14, DCN, KRT7, STAT3, SMAD7, VIM, POU5F1B, TBX20, ODAM,
AR, HOXA11, COL1A1, FOXA1, FOXE3, KDR, DLX6, SIX4, HHEX, MEF2C, SDC2, WNT2, LBX1, EFNB2, SRC, MSGN1, CCND1, PTCH2, EYA2, SOX5, BMP3, BMP6, ZIC2, MYOCD, NGF,
BMP5, JUN, HOXA5, LMX1B, RAC1, SPRY2, HOXA9, SMAD9, WNT5B, RBPJ, IRX3, KRT19, RAC3, HOXD4, FOXD2, SFRP1, NODAL, ETV4, PROX1, GREM1, FRAS1, SDC1, TAL1, PAX8, LRP6,
TAGLN, LMO2, ALB, HOXB9, CALB2, ERBB2, SRF, MDM2, HOXB6, ETS1, EFNB1, WIF1, VCL, CALCA, ESR1, ESRP1, VSX2, CITED1, FOXF2, SMAD6, HOXC8, BGN, HOXD12, HOXB3, TBX3,
WNT9A, ITGA5, MB, FOXJ1, ACP3, FGF5, DLX1, DSP, STX2, MDK, FLT1, SOX11, BMI1, CDC42, DKK2, GDF5, MTOR, JUP, HOXA1, ASCL1, HMX3, QRSL1, LHX6, LRP5, TIMP2,
MIXL1, HEY2, H3-3B, H3-3A, RET, HESX1, DLK1, GCM2, AMHR2, NOTCH4, TGFBR1, FLI1, ID1, TFAP2A, PTH, FGF23, H3-7, PAX4, NTF3, UTF1, PTEN, MYH6, FOXN1, RARS1, VWF,
NOTCH3, DUSP6, FGF17, NUMB, HAS2, ALK, NF1, DICER1, MYO7A, ID2, MYEF2, ALX3, ILK, TIE1, LHX2, FGF6, MMP25, MMP14, KRT5, OSR1, EMX1, VCAM1, GJB2, BMPR2, CDKN2A,
IRX1, ETV2, PCDH11Y, ELF5, SOX4, PCDH8, COL1A2, POPDC1, NRAS, GMNN, RARB, FBN2, PGR, PITX1, TERT, PTN, MMP13, TF, PCDH11X, FGF20, JAG2, CDK4, KRAS, BMPR1B, IDH1,
GDF6, MITF, GDF11, ITGA8, MMP1, FSTL1, SEMA3A, HOXA4, CRIPTO, ITGB1, GCG, TIMP1, ACTC1, HOXC6, FREM2, FZD8, COL10A1, IGF1R, HOXB8, FOXRED1, SMARCB1, SPRY4, RUNX3, HMX2, DCAF6,
MYRF, EZH2, RIPPLY2, HEBP1, EPCAM, AXIN1, KITLG, NR2F2, NTN1, TBX15, GRP, SHISA2, CNMD, BDNF, MKX, HAND1, GATA3, ACVR1, IRX6, SOX8, FOXQ1, NECTIN1, CDC42SE2, TNF, CLDN7,
ABCG2, GPC4, MIB1, TNMD, PDGFD, GDF1, CYP26B1, VANGL2, CYP26C1, IL1B, ADAM33, WNT10A, TCF4, DNAH8, CTNND1, DACT1, CDC42SE1, POU3F3, TRPS1, HIF1A, ERBB3, MMP3, FOXB1, LGR5, SFRP5,
TH, ONECUT1, FREM3, LAMC1, FOS, NEO1, HDAC9, POSTN, CD9, ADAMTS20, WNT8A, FZD10, SALL4, PLAG1, FREM1, SOSTDC1, PDX1, PXN, DNTT, TSC2, NRARP, POU4F3, LHX8, ZFPM2, ID3,
MMP8, FOXD4L1, CASP3, SEBOX, SEMA3F, NEDD9, IGFBP5, CDH4, DAZL, CDKN1C, LYZ, FEZF1, FSCN1, SMARCD3, HES3, DNM2, ANGPT1, ELAVL3, FZD9, LRRN1, TYRO3, OCLN, ITGA6, PRRX1, MSC,
HAPLN1, NPAT, HHIP, ALDH1A3, EPHB2, GPC3, OLIG1, CHGA, SERPINH1, FGF19, SIM1, SCGB1A1, ESRP2, SMARCA4, KDM6B, HOXD1, NEUROG2, FZD2, DAB2, RBFOX3, GRHL3, ACHE, CALB1, PDGFC, HDAC1,
CLDN1, EPHA3, PLG, CRABP1, CITED2, ZHX2, FZD6, DNMT3B, LHX3, LGALS4, PBX1, LOX, TLE4, RARG, SHOX2, WNT16, PRTG, HNF1A, PLAU, FMN1, TCOF1, LRP2, SOX13, EBF1, FUS,
HLA-G, SST, TP63, PTGS2, CDH6, ACTA2, TTR, HOXB2, HOXD10, ACVR2A, ZIC4, PTPN11, TNFRSF11B, SDC4, DVL1, SUZ12, CER1, IL1A, FEZF2, GSK3B, ERBB4, GDF7, MYL12B, OTP, MAP2,
PITX3, TNNT2, MLANA, COMP, DPPA5, ACTG1, PDPN, SFRP4, FOXA3, TBX22, RIPPLY1, MAPK8, LBX2, ALCAM, SS18, NTF4, CDKN1A, SOX12, DACT2, IL6, POU3F4, DAG1, POU3F2, GJB6, RB1,
HMX1, ROCK1P1, ELSPBP1, GRHL2, CD99, MESD, FZD4, SKI, ICAM1, IGFBP3, GDF3, BMP1, DVL2, RSPO2, MEOX2, DCHS1, NRP1, PDGFA, EVL, MAFB, FOXD4, FOXI2, SCUBE3, CCN1, LRIG3,
HBEGF, PCSK6, POFUT1, FBLN2, ROCK1, OLFM1, KIF26B, DPPA4, TPM1, UPK3A, RECK, DBX2, ACTA1, SGPL1, MYL1, NPS, CRABP2, VAX1, IRX2, MSTN, HOXD9, ACTB, SCUBE1, TECTB, ETV5,
PARD3, RDH10, EDA, NR2F1, SDC3, RBP1, DZIP1, EPHB4, DKK3, RIPPLY3, EPHA7, MEF2A, TTN, SIX6, NR6A1, PTP4A2, HOXC13, RFNG, ETS2, MRC2, TSPAN31, THBS2, NR3C1, FAM3B, LUM,
OTOL1, WWTR1, BMPER, NEFM, KRT12, AFDN, FRS2, MKI67, TRIM33, HOXC10, SEMA3D, ZNF431, CELSR1, KERA, IVL, ARHGAP22, VAX2, CCN5, FURIN, AXL, MMP7, FIBIN, NAB2, THBS1, VGLL2,
TLE1, SIM2, HOXC11, LAMA5, TEF, NPHS1, SPRY3, FLT4, MAPK3, DOCK3, FRY, NET1, OTOS, DUX4L4, DUX4L9, AQP5, SHROOM3, MAF, ELN, ROBO2, LMBR1, FBN1, AMH, SLAIN1, FABP4,
GAS1, ZFP42, ACVR1C, OTOG, GDF2, PRKAR1A, DMRT2, FBLN1, VDR, EDN3, BAX, LPL, CXCR4, BSG, CDKN1B, SOST, FOXO4, NDN, EED, MAB21L2, SCX, RELN, CDH7, FOXP4, LGR4,
DLK2, FAM20C, SMURF2, MIR21, OTOP1, DAND5, MYH11, EXT1, CLMP, CSF2, CAV1, HLX, ELAPOR2, ELAVL4, IGFBP1, FAT4, CUBN, BARX2, CHD9, HOXC9, CEBPZ, OSM, KRT20, FBXL14, NRP2,
OGN, DHH, EDN1, IGFBP6, NKX2-8, ELAVL2, ENG, HMGA1, GSX2, TMTC1, LATS1, SP6, TYR, ACVR2B, KIF3A, TNFSF11, CLDN4, NR5A1, CCND2, GJC1, NRTN, SUSD2, CDH19, DLX4, NKX3-2,
MEIS1, RFX6, OTOR, TLE5, TAC1, MGP, NKX6-2, PRDM14, SOX15, SPON1, CREB1, GBX1, IGFBP2, FOXN2, POMC, SMARCA2, ZNF467, ROBO1, PTPRC, RBP2, GPC5, KRT17, SEMA3C, ZIC5, NFATC1,
SNAI3, HSPB8, CALM3, ODAPH, CALM2, KRT15, CALM1, RICTOR, VGLL3, FTH1, SFTPB, NID2, ADAMTS9, DAW1, KLHL9, TMEM198, DACH1, HOXB13, NKD1, PARD6A, AHR, FSCN2, SUFU, STC1, TRAF4,
ESRRB, MYO6, MBTPS1, SOX18, HOXD8, CCL2, CTSK, ZYX, PRC1, HSD3B1, NANOS3, PIM3, ARL13B, ADAM28, GFPT2, SMURF1, EBF2, PTGER4, MRTFB, PCDH9, ADAM10, NKX2-3, ITGA2, MIR203A, LIFR,
GRAMD1A, BCL2, CNBP, YWHAE, IRX4, SCUBE2, FLRT3, FSCN3, TFRC, SP8, EPHA2, CCDC117, POU4F1, FTL, MYC, TBR1, CRIM1, SLC2A2, PCOLCE, MEIS2, TAT, FGF16, EIF5A2, PERP, ANK1,
LMNA, RHOU, NFIC, ITGAM, SALL3, CD4, WFDC1, EDNRB, IGDCC3, CA2, ITGAV, PTPN12, VASP, MYL3, SFXN2, MYO15A, EDAR, DBX1, DPPA3, RHOA, PRDM1, SEMA5A, CFC1, SI, CTTN,
ETV1, SERPINE2, GSC, NEFH, EZR, KLF8, THBS4, ITGA3, BCHE, SPTSSB, TLE3, GAP43, MIRLET7D, BMP8B, ENAH, MAP1B, AGO2, ITGB4, KCTD15, PTK7, NNAT, PTPRD, TSPO, PRICKLE2, INSL3,
TEK, KLF6, CECR2, HECTD1, YY1, THBD, ADAMTS5, DMRT3, KRTAP1-5, MYL2, EFNA2, SSX1, ESR2, HOXA7, TFAP2C, NKX6-3, CTDNEP1, STK11, PTH1R, DDX4, HOXA6, LGALS1, ZCCHC8, PVALB, HSPA4,
SPRR2A, CFD, NR5A2, MYB, NTRK3, EYA4, MOSPD2, YAP1, ELAVL1, RDX, FGFRL1, GPI, COL7A1, CHRDL1, MSN, PODXL, PLXNA2, SELENOH, SETD7, CLCN7, NF2, KLF5, SPON2, RNASEH2A, VEGFC,
COL14A1, PRKN, FAM20A, EMILIN1, LYVE1, NPNT, DAAM1, MIRLET7C, FLG, PSEN1, APCDD1, MATN1, HGFAC, PGF, JAZF1, TFAP2B, MAP4K4, TENM1, LHX9, CD3E, MUSTN1, GLIS1, REL, BCOR, C2orf80,
FAM180A, HOXA10, SCRIB, SP1, CDK2, DUX4L8, TAF1L, MCM8, CREB3L2, TMSB4X, ONECUT3, TLX1, ANKRD6, CUX1, CTBP2, CHAT, ADAM19, PCDH19, DNMT3A, SLC2A1, PSMA7, OLIG3, PBX2, HSP90AA1, STK40,
BANF1, COL11A2P1, ADAM12, RSPO4, MEPE, CCN6, MSLN, CLDN3, DCX, TAB1, AREG, S100A9, ARHGEF11, PRRX2, DPP4, WRN, MAML3, LGALS3, FOSL1, SERPINE1, CYTL1, TSLIG2, MIER1, FLRT2, TIAM1,
COL26A1, CNOT1, ACE, RASAL2, SPRED1, KRT1, COL11A1, MYMK, ANGPTL4, PPHLN1, SEMA3E, ASCL2, IDH2, FERMT1, FMOD, LMCD1, PCDH10, DMD, VIP, MST1, NKD2, ITGB3, TGFBR3, LAMP1, LGR6,
INSR, AMOT, FOXE1, TCF15, CSN1S1, TG, EGR1, S100G, CELF1, MLIP, HLA-B, MFNG, NOTUM, AMER2, MUC1, NUTM2A, MYCN, ST18, C1S, NCLN, FLT3, LDB2, ACTG2, NR0B1, LHFPL6,
LDB1, JAK2, IVD, DMRT1, BTF3L4, ZNF558, ADAR, GLIS2, SIRT1, ARHGAP6, GRB2, GAPDH, TUBA1A, BAMBI, FGF11, SATB2, TCF12, CCN4, ZKSCAN7, COCH, DACH2, MAB21L1, MIRLET7B, CD248, EIF4A3,
DDIT3, DRAP1, GFRA3, MARCKSL1, FOXO1, BHLHE40, FUZ, BTC, HOXD3, CHD3, TFG, INA, TGM2, GJB1, KCTD13, CDON, FBLN7, INHBA, PALS1, DLL4, DACT3, VGLL1, NKX6-1, CDH22, ASPM,
EXT2, MIR10A, CSF1, HES1, PTPN3, STK36, MMP15, FLRT1, TM4SF5, PLXNB2, SMAD1, NCAN, LAMA1, SCG5, SETDB1, SLC39A5, MAPK14, WEE1, HMCN2, EVX1, TPBG, RHOB, KRTAP2-3, EDNRA, MAML1,
CSF1R, FABP7, KLF1, SHF, MAP3K4, APLNR, LEP, MYOM2, TEAD2, BDP1, ZSCAN4, PTPA, ID4, CZIB, COL13A1, FERMT2, ANXA2, NKX2-6, CFTR, ITGA11, PROS2P, TNNI3, CSRP1, ZNF84, DDX54,
TLE2, IRF6, IL3, APAF1, PKD1, PAX5, CCR4, PAGE1, HIPK1, EFNA5, PHOX2A, ADAM9, NELL1, CEBPB, RASIP1, IFT88, TEAD1, EFNA1, IDO1, FOXN3, ZCCHC24, PCDH15, UNC45B, PKDCC, PAFAH1B1,
CD38, GFRA1, ESPN, GNGT2, RFTN2, AMBRA1, LTBP1, LTBR, FAP, CLDN5, AZU1, MYOT, COL18A1, ATM, CCND3, CTSA, DBH, CRB2, MRAP, SMOC1, PLXND1, WLS, FAT3, POU4F2, CRYAA,
COL5A2, PCDH1, KCTD10, HDAC3, CCN3, TIMP3, DVL3, KDM6A, INHA, SMAP1, DND1, LMO1, SLX9, POU3F1, ISM1, HES2, SFXN1, CELF3, ERG, ATOH8, LAMB1, COL5A3, BCAR1, CNTLN, ALDH1A1,
TJP3, PTGES, RTF1, HS6ST2, DDR2, CHD7, CA6, ITGB6, INSM1, BCL2L13, CLEC2A, GOT2, TRAPPC6B, PGM1, C1R, RSPO3, GSX1, TLNRD1, LOXL2, SIX5, HLCS, DCC, LIN7C, TCF3, APC,
NELL2, SSX2B, PTBP1, WNT4, PRMT2, F2R, HACD1, ANKRD13A, EGFL7, RARA, NDEL1, ARHGEF18, KREMEN1, KRT10, CFAP65, PCGF1, MIR145, ASXL1, RTL9, DECR1, PBXIP1, H4C3, H4C2, H4C1, H4C6,
H4C5, H4C4, H4C12, H4C11, H4C9, H4C8, H4C15, H4C14, SLC39A6, LRCH4, H4C13, USP6, CEBPD, H4C16, ENPP2, CDK6, CREB3L1, ITM2A, SIN3A, CLDN6, POPDC2, ITGA4, PHLDA2, FAM53A, CRIP2,
MEF2D, EVX2, GLUL, FBXW4, HLA-C, SMTN, SLC12A2, ENOX1, EIF2AK3, NTN3, VEZF1, TCF7, TFE3, ANGPTL2, KLK3, JUNB, PIK3CA, EMB, B2M, CNNM4, SOWAHA, AEBP2, AGTR2, MARK2, STRA8,
EAF1, RHPN2, EPB41, PLET1, CTNNA1, ARFGEF2, SCARB2, AKAP12, GSTA3, CRYAB, MLC1, DDX19B, PSPN, RYBP, PCDHB3, PRICKLE4, PYROXD2, S1PR2, NSUN6, DKK4, NEFL, NDE1, MGAM, CGN, SDF4,
REEP4, ZNF423, IGF2BP1, SNRPN, KRTAP2-1, LINGO3, ATG7, ARX, CNTF, RAB23, RYK, AHNAK, SEMA4B, CHRNA1, SP5, PDXK, SULF1, STRIP2, GUSB, FAM133B, EDARADD, TAF1, CCR2, CD40, NDST2,
SNX7, HES4, ATP6V1B2, IL11, DUSP4, APOE, TENM4, CDKN2D, GSTA4, GSTA2, CREBBP, HTRA1, ADAM23, PYGO2, ARHGEF1, ISL2, CYP7A1, HS6ST1, RELA, QNG1, GSTA1, SHOX, DHX16, TCIRG1, ELMOD3,
KCNA5, BCL2L1, MIER3, CD36, ATG5, HDAC2, EPAS1, ANGPT2, CDH20, LSP1, GPSM2, DDR1, H2BC26, WDR72, H2BC18, SEMA4C, H2BC9, VEGFB, DNAJB6, H2BC5, SERPINA1, EPHB1, PAK2, ITGA10, ARHGEF2,
MTERF4, QRICH1, CXCL13, NSUN3, NSUN4, CDH13, TGFBI, IGF2R, ERICH1, BIRC5, SLITRK6, SUPT3H, PRL, ROS1, UBR4, H2BC1, UNC5B, JUND, ANXA5, CEMIP2, GNRH1, PHEX, MC1R, MBP, SMUG1,
LIMK1, CXCL8, ITGB8, COL6A1, JARID2, DOCK1, COL11A2, FOXJ2, PEAK1, PLXNB1, PCDH7, PCGF2, PRDM7, NFIX, EPS15L1, ARHGAP24, MKKS, PLAT, CCDC50, CD163, PRG4, KAZN, SOX21, H2BC7, H2BC4,
WEE2, ARTN, NFIB, TAB2, GDF9, PROS1, CTNND2, DSTYK, DYRK1A, TNFRSF19, MAP4, FJX1, LAMA2, MAGEB16, PIAS2, KIF27, MEX3B, IFT172, EP300, CRYGS, RGMB, HHLA1, TSHZ1, TMIE, CTSB,
NUAK2, TMX2, TSHZ3, NFIA, PBX3
